GO term: glycosylphosphatidylinositol-mannosyltransferase I complex
Species: Dictyostelium discoideum
Database: Gene Ontology annotations
Description: A protein complex that is involved in the transfer of the four mannoses in the GPI-anchor precursor. In yeast S. cerevisiae this complex consists of Pbn1p and Gpi14p and in rat this complex consists of PIG-X and PIG-M.
Identifier: GO:1990529
Parent terms: is a mannosyltransferase complex; is a endoplasmic reticulum protein-containing complex
Aspect: cellular component
Evidence codes: IBA biological aspect of ancestor

Genes annotated directly (1):
- pigM (DXD motif-containing protein): part of, IBA
